GO term: regulation of epithelial cell differentiation
Species: Bos taurus
Database: Gene Ontology annotations
Description: Any process that modulates the frequency, rate or extent of epithelial cell differentiation.
Identifier: GO:0030856
Parent terms: is a regulation of cell differentiation; is a regulation of multicellular organismal development
Regulates: regulates epithelial cell differentiation
Child terms with annotated genes: negative regulation of epithelial cell differentiation (17); positive regulation of epithelial cell differentiation (31); regulation of polarized epithelial cell differentiation (1); regulation of endothelial cell differentiation (19); regulation of epidermal cell differentiation (34); regulation of hepatocyte differentiation (1); regulation of lung ciliated cell differentiation (1); regulation of odontoblast differentiation (5); regulation of lens fiber cell differentiation (6); regulation of intestinal epithelial cell development (1); regulation of epithelial cell differentiation involved in kidney development (4)
Aspect: biological process
Evidence codes: IBA biological aspect of ancestor; ISS sequence or structural similarity

Genes annotated directly (3):
- GATA3 (GATA binding protein 3): involved in, IBA
- STAT5A (signal transducer and activator of transcription 5A): involved in, ISS
- STAT5B (signal transducer and activator of transcription 5B): involved in, ISS

Further genes annotated to more specific terms (68):
A0AAA9TQE8, ABCA12, ACVRL1, AJAP1, ALOX15B, BMP4, BMP6, BTG1, CDH5, CEBPB, COPS3, CYP27B1, DLL1, DSG1, DSP, ERBIN, ETV4, EXTL3, F11R, FGF2, FOXC1, FOXE3, FOXJ1, FOXJ2, GDF2,
IL1B, IPO7, JAG1, KDF1, KRT14, KRT36, KRT84, MACROH2A1, MAFF, MAFG, MED1, MESP1, MMP9, MSX1, NCOA3, NFE2L1, NME2, OSR1, OVOL2, PKP1, PRKCH, PROC, PROM1, RHOB, ROCK2,
S1PR2, SFN, SHOC2, SPRED1, SPRED2, SPRY1, SPRY2, SRSF6, TLR9, TMEM100, TNFRSF1A, TRIM16, VEZF1, WDR62, ZBED2, ZDHHC21, ZEB1, ZFP36
